Disease: hypophosphatemia
Species: Mus musculus
Database: Rat Genome Database disease ontology annotations
Description: A phosphorus metabolism disease that is characterized by hypophosphatemia and the symptoms of osteomalacia including bone pain, skeletal deformities and osteoarthritis.
Identifier: DOID:0050336
Synonyms: hypophosphatemias
Parent terms: is a phosphorus metabolism disease
Child terms with annotated genes: hypophosphatemic nephrolithiasis/osteoporosis (3); Hypophosphatemic Rickets (15); Familial Hypophosphatemia (13)
Evidence codes: IDA direct assay; IEP expression pattern; IMP mutant phenotype; ISO sequence orthology

Genes annotated directly (13):
- Alpl (alkaline phosphatase, liver/bone/kidney): ISO from ClinVar PMID:10332035
- Clcn5 (chloride channel, voltage-sensitive 5): ISO from ClinVar PMID:28492532
- Ercc6 (excision repair cross-complementing rodent repair deficiency, complementation group 6): ISO from ClinVar PMID:25741868
- Fbn1 (fibrillin 1): ISO from ClinVar PMID:25741868
- Fgf23 (fibroblast growth factor 23): ISO from ClinVar PMID:25741868
- Gatm (glycine amidinotransferase (L-arginine:glycine amidinotransferase)): ISO from ClinVar PMID:25741868
- Gnas (GNAS complex locus): ISO from ClinVar PMID:11600516
- Nf1 (neurofibromin 1): ISO from ClinVar PMID:17576681
- Nr1i2 (nuclear receptor subfamily 1, group I, member 2): ISO from CTD PMID:19898264
- Phex (phosphate regulating endopeptidase homolog, X-linked): ISO from ClinVar PMID:25741868
- Ptpn11 (protein tyrosine phosphatase, non-receptor type 11): ISO from ClinVar PMID:11704759
- Slc34a1 (solute carrier family 34 (sodium phosphate), member 1): IDA PMID:19515808; IEP PMID:19933269; IMP PMID:9560283; 3 more
- Slc34a3 (solute carrier family 34 (sodium phosphate), member 3): ISO from ClinVar PMID:24176905

Further genes annotated to more specific terms (10):
- Bglap (bone gamma carboxyglutamate protein)
- Ctns (cystinosis, nephropathic)
- Dmp1 (dentin matrix protein 1)
- Enpp1 (ectonucleotide pyrophosphatase/phosphodiesterase 1)
- Fam20c (FAM20C, golgi associated secretory pathway kinase)
- Nherf1 (NHERF family PDZ scaffold protein 1)
- Pth (parathyroid hormone)
- Slc5a2 (solute carrier family 5 (sodium/glucose cotransporter), member 2)
- Vdr (vitamin D (1,25-dihydroxyvitamin D3) receptor)
- Wdr72 (WD repeat domain 72)
